Pathway: Phosphatidylethanolamine Biosynthesis
Species: Homo sapiens
Database: SMPDB, Enrichment Map gene sets
Identifier: SMP0029731

Genes (5):
CEPT1, PCYT2, PTDSS1, CHKA, PISD
